# Hemolytic Anemia

Organism: Homo sapiens
Source: Enrichr library GeDiPNet 2023
Set type: genes associated with a disease
Resource: http://gedipnet.bicnirrh.res.in/

Genes (9):
AK1 ALDOA BPGM GPI GSR HBA1 HBA2 HK1 NT5C3A
